Organism: Caenorhabditis elegans
Source: WormEnrichr library Coexpression Predicted GO Biological Process 2018
Set type: genes predicted for the term from their co-expression with genes already linked to it

Genes (200):
dph-3, rnp-3, mxl-1, C43E11.9, R12E2.13, F53E10.6, Y53F4B.14, T13F2.2, F25G6.8, dlc-1, tppp-1, F44E2.6, trpp-5, asg-1, mrpl-20, ned-8, lgg-3, pqn-68, rnf-5, srh-141, dpy-30, emre-1, ndab-2, rpb-7, baf-1,
lmtr-2, srh-251, snrp-3, ndx-4, agt-1, rfk-1, cox-17, mrps-16, znf-593, dss-1, rps-21, C14B9.10, W04C9.2, cox-4, prdx-6, rbx-1, emr-1, srh-289, asp-19, R07E4.3, W09G3.8, phip-1, rps-27, sid-5, mrps-21,
vps-28, ubl-5, cni-1, cox-6A, ndab-1, rpc-11, kin-10, arch-1, F56B3.11, arx-7, cox-5A, spcs-2, mdt-19, Y48A6B.3, ubc-16, sod-1, C01A2.4, frh-1, M02B7.2, mai-2, did-2, mrpl-24, lsm-4, emc-6, djr-1.1,
F32D8.13, set-29, ubc-14, F49C12.11, csc-1, eif-6, dnj-9, spt-4, ndua-7, hsb-1, ddp-1, srh-235, tomm-20, snu-13, ZK1053.7, cuc-1, immp-1, nduv-2, Y57A10A.29, apc-11, mals-1, Y39B6A.3, dpm-3, M106.7, fkb-1,
trx-4, rpb-9, pmlr-1, lin-52, sdhd-1, dad-1, Y57G11C.33, lsm-5, lsm-7, vps-2, cup-2, nxt-1, aps-2, F37F2.2, Y39B6A.34, fis-2, lsm-6, dnj-21, coq-4, Y116A8C.30, F29A7.6, F18E3.10, sec-61.B, mrpl-55, ndub-3,
romo-1, mrpl-23, mxl-2, serp-1.2, C07H6.2, pfd-5, cyn-13, F45H10.2, snr-6, ife-2, srh-301, arv-1, lsm-3, Y54G11A.9, coq-3, emg-1, F53A3.7, arl-5, F26D11.1, mrpl-58, blos-4, C47G2.3, rnp-2, taf-13, snr-5,
rnp-4, csn-5, JC8.4, cnc-5, mag-1, bud-31, rer-1, rpl-29, mrps-12, arx-5, cox-7C, rsp-5, taf-10, T27E9.2, popl-4, tipn-1, Y57E12AL.6, tin-10, lin-8, lsm-1, immp-2, sftb-6, mrpl-13, frg-1, sec-61.G,
Y22D7AL.10, ubc-18, pfd-1, tomm-7, B0336.13, ptps-1, spcs-1, aps-1, mrps-18A, mrps-24, rnh-1.0, tin-13, utp-11, cox-5B, F35H10.5, srh-122, fkb-2, Y74C10AL.2, snr-3, snr-1, rpl-38, Y41E3.8, ZK512.4, tac-1, tin-9.1

Set: establishment of protein localization to mitochondrial membrane (GO:0090151)
